# Pneumocystis Infections

Organism: Rattus norvegicus
Source: Rat Genome Database disease ontology annotations
Evidence codes: IEP expression pattern

Infections with species in the genus PNEUMOCYSTIS, a fungus causing interstitial plasma cell pneumonia (PNEUMONIA, PNEUMOCYSTIS) and other infections in humans and other MAMMALS. Immunocompromised patients, especially those with AIDS, are particularly susceptible to these infections. Extrapulmonary sites are rare but seen occasionally.

Genes annotated directly (1):
- RT1-Db1 (RT1 class II, locus Db1): IEP PMID:20377877

Further genes annotated to more specific terms (15):
Azin1, C3, Ccl2, Cd40, Csf2, Il23a, Il33, Muc1, Nos2, RT1-Bb, Sftpa1, Sftpb, Sftpc, Sftpd, Tlr2

Identifier: DOID:9007019
Synonyms: Pneumocystis carinii Infection; Pneumocystis carinii Infections; Pneumocystis Infection; Pneumocystis infectious disease
Parent terms: is a fungal infectious disease
Child terms with annotated genes: pneumocystosis (15)
